methylenetetrahydrofolate dehydrogenase (NADP+) activity
Aspergillus nidulans FGSC A4, Gene Ontology annotations

Catalysis of the reaction: (6R)-5,10-methylene-5,6,7,8-tetrahydrofolate + NADP+ = (6R)-5,10-methenyltetrahydrofolate + NADPH.

Identifier: GO:0004488
Parent terms: is a oxidoreductase activity, acting on the CH-NH group of donors, NAD or NADP as acceptor
Aspect: molecular function
Evidence codes: IBA biological aspect of ancestor; IEA electronic annotation

Genes annotated directly (2):
- ANIA_01524 (methylenetetrahydrofolate dehydrogenase (NAD(+))): enables, IEA
- ANIA_02998 (C-1-tetrahydrofolate synthase): enables, IBA; IEA
